Gene list: GLUTAMINE GLUCOSE STARVE BOTH UP
Species: Homo sapiens
Database: SignatureDB (Staudt laboratory)

Genes (10):
- ACTA1
- ADA
- ASNS
- ATF5
- BCAT2
- CARS1
- CEBPB
- IDH2
- PYCR1
- WARS1
